Organism: Drosophila melanogaster
Source: FlyBase gene groups

Members (30):
- B-H1 (BarH1)
- B-H2 (BarH2)
- bap (bagpipe)
- bsh (brain-specific homeobox)
- C15 (C15)
- CG11085 (uncharacterized protein)
- CG15696 (uncharacterized protein)
- CG18599 (uncharacterized protein)
- CG34031 (uncharacterized protein)
- Dbx (Dbx)
- Dll (Distal-less)
- Dr (Drop)
- E5 (E5)
- ems (empty spiracles)
- en (engrailed)
- exex (extra-extra)
- H2.0 (Homeodomain protein 2.0)
- HGTX (HGTX)
- HHEX (Hematopoietically expressed homeobox)
- Hmx (H6-like-homeobox)
- inv (invected)
- lbe (ladybird early)
- lbl (ladybird late)
- lms (lateral muscles scarcer)
- NK7.1 (NK7.1)
- scro (scarecrow)
- slou (slouch)
- tin (tinman)
- unpg (unplugged)
- vnd (ventral nervous system defective)

Gene group: Nk-like homeobox transcription factors (NKL)
Identifier: FBgg0000739
Parent terms: subgroup of Homeobox transcription factors (HBTF)
